Gene set: PMC9528698-NIHMS1835045-supplement-Supp Table 43.Xlsx-Control TTN-Gene TTN
Species: Homo sapiens
Database: Enrichr library Rummagene kinases
Study: PMC9528698
Set type: gene sets mined from supplementary tables of open-access papers
Resource: https://rummagene.com/

Genes (525):
ABCA7, ABCC3, ABCG1, ABHD3, ABL2, ABLIM3, ACP3, ACTG1, ACTN1, ADAM19, ADAM28, ADAM9, ADARB1, ADCY4, ADGRE1, ADGRE2, ADGRE5, AKR1A1, AMPD2, AMPD3, ANLN, APOBR, APOLD1, AQP9, ARAP2,
AREG, ARHGAP11A, ARHGAP27, ARHGAP9, ARHGEF3, ARMH1, ARPC1B, ASPH, ASPM, ATF5, ATP13A3, ATP2B1, ATP8B4, AURKB, BANK1, BASP1, BATF, BAX, BAZ1A, BCL11A, BCL3, BCL6, BHLHE40, BLNK, BRCA2,
BRIP1, BTBD18, BUB1, BUB1B, C1R, C5AR1, C7, CACNA2D3, CALHM2, CARD19, CASP4, CASP5, CBFA2T3, CCL18, CCL2, CCL3, CCL3L1, CCL3L3, CCL4, CCL4L1, CCL4L2, CCNF, CCR1, CD14, CD200R1,
CD200R1L, CD209, CD300A, CD300E, CD300LF, CD36, CD37, CD38, CD44, CD68, CD82, CDC45, CDC7, CDCA2, CDCA7, CDCP1, CDK1, CELSR1, CEMIP2, CENPF, CENPK, CEP152, CEP55, CERK, CHEK2,
CHST15, CIP2A, CIT, CKAP2L, CLASRP, CLEC4G, CLEC7A, CLIP2, CLSPN, CLTA, CMIP, CNN2, CNTN1, COL15A1, COL19A1, COL1A1, COL3A1, COL4A2, COL5A1, COL5A2, COL6A3, CORO1A, CR1, CR1L, CREM,
CTSA, CTSB, CTSC, CTSL, CTSV, CTSZ, CUX2, CXCL1, CXCL2, CXCL3, CYTH4, DAB2, DDIAS, DEF6, DEPDC1B, DGKI, DHX34, DIAPH3, DMXL2, DNAJC5, DNMT1, DNMT3A, DOCK10, DOCK3, DOCK4,
DOK2, DOK3, DRAM1, DRC10, DTL, DYNLT5, DYSF, E2F2, ECT2, EEIG2, EEPD1, EHBP1L1, EHD1, EIF4G3, EIPR1, EMC10, EMC3, EMP1, ENG, ENO1, ENPP2, ENTPD1, EPAS1, EPB41L3, EREG,
ESCO2, ESPL1, EXO1, EXOC6, EXT1, EZH2, FABP4, FAM107B, FAM20A, FAM222B, FANCA, FANCD2, FANCI, FCER1G, FCGBP, FCGR1A, FCGR1BP, FCGR3A, FCGR3B, FCN1, FCN2, FERMT3, FLNA, FLNB, FLOT1,
FOSL1, FOSL2, FPR1, FPR2, FPR3, FSCN1, FSIP1, FYB1, GALM, GCNT2, GDPD1, GGA1, GLA, GLIPR2, GNA14, GNA15, GNPTG, GPC6, GPD2, GPR85, GPRIN3, GRAMD4, GTSE1, HAVCR2, HBEGF,
HCK, HELLS, HEXB, HIF1A, HIVEP1, HIVEP3, HK3, HMGN2, HMMR, HMOX1, HPSE, ICAM1, IER3, IGFBP4, IKBKE, IL10, IL17RA, IL1B, IL21R, IL4I1, IL4R, IL7, INPP4A, IQGAP3, ITGAL,
ITGAM, JAK3, JAKMIP2, KAZN, KCNK13, KIF11, KIF14, KIF18B, KIF23, KIF2C, KIF3C, KIF4A, KIF4B, KIFC1, KIFC3, KITLG, KLF10, KLHL13, KNL1, KPNA2, LAT2, LFNG, LGMN, LILRA1, LILRA2,
LILRA3, LILRA4, LILRA5, LILRA6, LILRB1, LILRB2, LILRB5, LIMK2, LITAF, LMNA, LMNB1, LMTK1, LONRF3, LPAR5, LPAR6, LRP1, LRRC4C, LY96, MACF1, MAP2K3, MAPK13, MARCHF2, MARCKS, MARCO, MB21D2,
MBOAT7, MCC, MCM10, MCTP2, MCUB, MEF2C, MELK, METRNL, MGST1, MIDN, MILR1, MKI67, MKNK1, MLXIPL, MMP9, MND1, MNDA, MPP1, MRC2, MSR1, MX1, MX2, MXD1, MYBL2, MYO10,
MYO1G, NABP1, NADK, NAGK, NAIP, NAMPT, NBEAL2, NCAPG, NCAPG2, NCAPH, NCF2, NCF4, NDC80, NECTIN2, NEDD9, NEIL3, NEURL2, NFAM1, NFKB2, NFKBID, NHSL2, NIBAN2, NLRC5, NLRP12, NOD2,
NOTCH1, NPL, NR4A1, NR4A2, NR4A3, NRP1, NRP2, NUP210, NUSAP1, OAF, OAZ2, OPA3, ORC1, ORC6, OSCAR, PAQR3, PARP14, PARPBP, PC, PCNX1, PDGFRB, PIF1, PIK3R6, PIM1, PIM3,
PKM, PLA2G2A, PLAU, PLAUR, PLBD2, PLEKHG2, PLEKHM1, PLSCR1, PLTP, PNP, POLQ, PPARD, PPM1M, PPP1CC, PRAM1, PRKAR1A, PRKCA, PROS1, PRR11, PSAP, PSTPIP1, PTGIR, PTGS1, PTPN2, PTPN22,
PTPN6, PTPN7, PTPRE, PXN, PYHIN1, RAB20, RAB7B, RABEP2, RAC2, RAD51AP1, RAD54B, RAD54L, RASGRP3, RASGRP4, RASSF2, RASSF5, RELB, RELT, RFX2, RGS2, RHOU, RNF19B, RUBCNL, RUNX1, RXRA,
S100A11, S100A4, S100A8, S100A9, SAMSN1, SASH1, SBNO2, SCLT1, SDC3, SDS, SEMA4A, SEMA4B, SEPTIN9, SESN2, SFI1, SFXN1, SH2B2, SH3RF3, SHCBP1, SLC12A7, SLC15A3, SLC16A10, SLC16A3, SLC2A14, SLC2A3,
SLC2A5, SLC38A12, SLC38A7, SLC39A8, SLC43A3, SLC8B1, SLC9A9, SMPDL3A, SNX6, SNX8, SOCS3, SP140, SP140L, SPC25, SPG21, SPP1, SPTBN5, SREBF1, SRGAP3, ST18, ST3GAL1, STAT1, STAT4, STIL, STK32B,
STX4, SUN2, SYNJ2, TBC1D2, TCF19, TCF4, TEC, TFRC, TGFBI, THBS1, TICAM1, TIMELESS, TK1, TLE3, TLN2, TMC6, TMC8, TMEM106A, TMEM150B, TMEM26, TMTC2, TNC, TOP2A, TPM4, TPP1,
TPRG1, TPX2, TREML1, TRERF1, TROAP, TRPV4, TTYH3, TXK, TYMP, UBASH3B, VASP, VAV1, VCAN, VDR, VMP1, VPS9D1, VWCE, WSB1, XRCC2, YES1, ZEB2, ZFP36L1, ZNF710, ZNF804A, ZWINT
